MBD4 (methyl-CpG binding domain 4, DNA glycosylase) (part 2 of 5)
Homo sapiens, TFLink, small- and large-scale evidence

Targets, continued:
MRPS21, PHF5A, PFKP, SLC23A2, KCNK15, FBXO47, EVPL, HACD4, WDR55, FOLR1, KDM5B, AKAP12, REXO4, MRPL54, IPO13, CHM, NPHS1, KCNH5, GUCY2D, TBCEL, FAM133B, TIMM8B, HOMER3, KAT14, ERICH1,
TMEM161B, WBP1, NPPB, ZNRF1, ALG9, UBE2D3, ASL, SEC63, NAGK, WSB2, C1orf198, RPH3AL, LVRN, CGGBP1, EVI5L, IFI44L, MYO3A, HES7, NDST2, PIGP, PAFAH1B2, TMEM127, SPRED2, GZMB, RPL35,
FAM221B, RAC3, HSPA14, ANK3, SUPV3L1, DERA, SLC38A12, TRIO, AZGP1, DERL3, STAT2, CD3G, ELMOD1, VPS9D1, PSMG1, HEBP1, CSAG1, FBXW5, KNTC1, ACKR4, KCNK1, SAMD11, SKP2, DNAJC1, UQCC6,
PDCD1LG2, CTSS, CLCN5, NUCKS1, CD244, TRABD2A, EPM2AIP1, AP2A2, PBX3, CDK7, ZC3H6, SLC22A15, PRXL2A, POLI, IFI27L2, TRAK2, SHCBP1, VCAN, WDR86, CARD17P, MRGBP, SLC25A23, PLPP7, FIP1L1, DNMT3B,
NFKBIB, RMND5B, MMP24OS, SRI, MYOCD, TCOF1, KLHL27, CLDN4, UCK2, URB2, PLSCR3, OLR1, GALNT9, TEX44, SNX6, NBEAL1, LRRN2, CTSC, EYS, NRDE2, TRGV2, TCEA2, CDK2AP2, DDX54, TCF7L2,
KCNK6, CABCOCO1, LARGE2, BNIPL, AMZ2, TRIM35, ANKRD17, TACR2, COG8, C1QTNF9, HES1, SRGAP2C, ACHE, HHATL, TOP2B, OLFML3, TMEM134, PSMF1, MT-CO1, MZT2A, INTS14, SCMH1, FASTKD2, EBF1, SCYGR1,
SRXN1, RPRD1A, GPR137B, LAMA3, DIP2C, IQGAP2, KRIT1, SLC38A6, KCNN1, IZUMO1, SLC60A2, WNT5B, GPR158, RNF150, INSIG2, FANCB, LRP1B, BYSL, LTO1, GLOD5, SOAT2, CRTC1, ABHD16A, C2orf15, CYP2W1,
PCGF3, COL6A1, CCDC61, ATXN7L1, NYNRIN, PSCA, SLC47A2, TRIM32, FAM124B, BTBD1, CTSZ, TRAF2, FAM24B, ATP8B2, PUS3, EAF2, TF, ELMOD3, RBCK1, PIWIL4, DTNB, GAK, SRF, NKRF, ZNF805,
ERP29, PNPLA2, ACVR1B, RPS7, C1GALT1, COXFA4L3, CRYBG3, DCAF10, KPNA3, CYP4V2, SGTA, TIAM2, RNF41, IFT140, ADRA2C, TYRP1, EOGT, NUP62, CCDC9B, ATP6V1H, CHST11, CRISPLD1, TRUB2, CWC27, TMEM41B,
POLR3G, CYP2F1, FMNL3, TRBV13, DGKA, ST20, NT5C1A, PPT2, ADNP, CCDC196, TMEM115, ACTR3B, GRIK3, REG4, WDFY4, ADORA1, FXYD2, MTA3, DMAP1, CRHR2, NME4, CACNA1E, BUB3, CDHR5, P2RY13,
PIGC, CUL4B, SCNN1B, RAB18, HMGN2, GOLPH3L, IGFL4, PIK3CA, ADCY1, RBM25, TM4SF4, AIF1L, LCOR, CHID1, FABP5, PRR15, WRN, PRPF19, KCNJ4, B3GNT5, PLOD3, MRPL15, TCTN1, CALCR, PADI2,
CEP78, PDE2A, RABL2B, MIP, RCAN1, ATP1B3, CSTPP1, KIFC1, ZNF501, RSAD1, KLHL25, TRAJ39, IGLV4-3, ITPKB, NUMA1, PLSCR4, CALM3, ARL6IP5, CASP3, BCOR, LMNB2, SRSF9, SLC16A8, ITGA4, GPALPP1,
AKR1E2, SLC6A16, SIGLEC6, PAX3, NT5C3A, RASAL3, ELP5, TNC, CDCA4, MYDGF, WDFY3, EMC6, TTLL5, SVIL, KIF2C, MIF4GD, TMEM185B, SREK1, PATZ1, ACTR1A, GGN, LYN, CEP83, NIPSNAP1, RHBG,
TMEM220, GCK, ST8SIA1, CNBD2, PSMC3, ACTN1, NTMT2, PARK7, RMDN1, CTXN2, ATP2C2, FAHD2B, LAT, TLK1, RNF8, PET100, SCML4, ETV1, PER2, TIGD2, MYBL2, ANKRD1, KRTAP19-3, SLC7A1, FBXO16,
SMCR8, MLXIPL, RPL22, SYCE1L, TAF1B, COL15A1, TNNT2, ZNF672, CALHM2, HOXA9, RALA, FMO2, RPP25, PTP4A3, SPACA9, FJX1, TMEM216, NDST1, STON2, GDA, EPHX1, PLEKHB1, SOHLH2, KIF25, DGUOK,
USP51, GNB1, URB1, PCDHGA2, TRAPPC1, MAP2K3, UBR4, CLSTN3, FZD9, ADPRH, LANCL1, CD72, MFSD12, ATF3, PLEKHG4B, TAF2, NRN1L, RUNDC3B, DROSHA, PRRG4, TGFB3, TMEM105, KLK2, KRT35, HAPLN2,
BRCA1, F8, MON1A, CA5B, PIK3C3, RO60, NR2C2AP, UPK2, HPSE2, CDIP1, FBRSL1, SYVN1, CERS4, OTX1, NNMT, COQ8B, PPARD, SSNA1, ALOX12B, MACROD1, HIGD1A, TMEM37, RBM26, DCAF17, DDX47,
MIOS, ZNF586, ABI3BP, LBP, HMCN1, MTERF4, NPEPL1, PIGU, GHRHR, RAD17, OAZ3, C19orf38, ZNF510, KRTAP10-10, CACTIN, MS4A6A, CACNG7, SNX17, CUZD1, MAPK10, CDC26, AMH, KRT38, CCNG2, ALLC,
RSBN1L, CEP97, ZDHHC24, DSC2, SNX4, C6orf89, IKZF1, KDM7A, TAMALIN, SDC1, ISYNA1, MBTD1, RPS6KL1, MLF2, BRWD3, IBTK, CAPN7, DNAI3, AQP6, CHAC1, SH3KBP1, SPRR3, IFT20, NASP, LRRTM2,
PPIL3, SKA3, RHOA, ANXA4, SEC61A1, FOXL1, APAF1, SDCBP, FSCN1, SLC2A12, LRRC40, ALDH3B1, AP3S1, COMTD1, ZFYVE9, METTL3, LTN1, COX20, CCSER1, NUFIP1, MROH2A, CYP1B1, RHOJ, SYNJ2BP-COX16, PRDM10,
TUT1, LAMB1, PEX3, SLC26A10P, ZNF316, AMPH, HRK, FAM107A, HCFC1, DNAJB9, GORAB, SMIM38, CFAP20DC, TMEM190, PIGBOS1, LY6D, L3HYPDH, HS1BP3, AP3M1, TAMM41, GRIP2, DUSP5, FDPS, UNCX, KRTAP13-2,
SURF4, HK1, TMEM121B, BCL7C, SPRTN, PCDHGA11, TRAV26-2, EBP, VAMP8, CHD6, CALCOCO2, HS3ST4, PAEP, FBXL20, SEMA4F, CRIP3, KLRC2, INPP5D, ATP2B2, EHD2, NR2F2, ERAP2, ITLN2, SHC4, RHOBTB2,
JMY, DDR2, REM2, ZNF189, SLFN11, CCDC134, MICB, GALNT18, BORCS8, CCDC47, CPQ, CEACAM5, THSD8, CACNB2, PTPRQ, BPIFB4, TRPA1, AGXT2, LRP8, SP4, VPS18, TZMP1, ZFAND2B, MYORG, R3HDM2,
CENPU, TRIR, EPRS1, PLK1, LHX2, POGK, CSTF2, SARS1, GFI1, BTBD19, ANKRD24, RNF2, C3orf62, MLX, PKD1L2, C1QTNF5, CCDC82, MAP2K6, DGKQ, CDH9, TBC1D14, S100A5, CDK8, GAB1, ZNRF3,
KIF18A, FAAH, FADS1, PAH, MGA, ERGIC2, PLOD1, PIP4P2, MARVELD3, SHB, TMEM150A, SLC25A34, TMED1, APOBR, ODF2L, SLC38A5, OSBPL8, ABCB6, UBN2, URGCP, ZW10, DNMT1, COPG2, PGBD3, SHISA4,
TBX10, RWDD4, ATRNL1, TVP23C, CCNB2, FAHD1, ARHGEF17, ZNF677, UNC5CL, CCT4, SAMD10, RRAGB, SAE1, ZNF384, CHP1, ARMCX3, CCDC80, MAPK3, AKT1, ANKRD13C-DT, PLTP, TEAD3, ANAPC4, PTGES3L, CREBL2,
GTPBP2, HOOK2, UBA2, TMEM179B, PRPS2, PTCD3, CLBA1, LSM3, PPP1R3G, CCT6B, ARHGAP4, TCF3, RPE65, KAT2A, MAMSTR, CLN5, SLC6A8, BTLA, USP3, SLC4A2, KIAA0319, ZDHHC4, CAPN14, HSPD1, ZNF200,
NR3C1, NME1, C3orf38, FGFRL1, SOX10, SYNJ2BP, SLC2A11, GIMAP1, PLEKHA4, CELA3A, CSTF1, TGIF2, ZNF823, IFT74, SLC2A4, RS1, RASA3, ASPNAT, UBN1, STX5, FBXL16, SEMA4A, SF3A1, SNX1, UBE2F,
ICA1, ATF7-NPFF, TRBJ2-3, LZTFL1, TCF25, DEPP1, ARNT, SERINC5, TBCC, DYNLL1, SLC25A37, SHMT2, NAV2, STOML1, IFNL1, DPPA2, ZYG11A, EEPD1, SUPT16H, BET1L, RAB10, ATP2B3, LRRC14B, NECAP2, KCTD15,
ZNF276, MAP3K14, BBX, MAPK15, MPEG1, IGLJ3, PELP1, HDAC9, CTCF, BAIAP3, ADAM28, HSD11B1, LAMC2, FAM32A, PLEKHA1, SNX13, LENG8, SNAP25, PRADC1, RB1, ZNF830, GLYCTK, ATP1A3, IL38, BCL2L2,
GEMIN7, SERPINB6, MRPL41, TNFSF13, ASB5, SLCO5A1, RBM23, TOMM40, MRFAP1, GLYATL1, AURKA, ZNF197, SLC23A1, ATF7, IRGQ, FRMD6, EPOP, RNF213, KPNA1, NPIPB8, SYNDIG1L, CALY, CACNA1G, SLC41A1, PGM5,
CCDC39, ARL5C, EIF3H, EGFL7, CTNND1, RAP2B, POGLUT3, AHR, SLC23A3, CCT6A, C8orf33, CYP27C1, PAK5, TIPE2, CRYGS, ENTPD3, P3H4, FHDC1, CDK20, IER3IP1, ZC3H7A, PAM, ITPK1, SNRPN, PCDH18,
EDC3, CDH26, GLB1L3, GNA13, ASCL1, SMIM20, F11, BMPR2, TRAV3, TIA1, CISH, LKAAEAR1, ZFP30, BOD1L2, SOBP, NIPAL3, BCAS3, MSI1, STIM2, CBX8, USP10, LGALSL, GRM3, DYNLL2, NKAIN2,
FBXL4, TRIM31, HPRT1, ID4, EN2, AQP7, DUSP7, TIPIN, GMPS, HYLS1, NME2, SLC7A3, PGAP3, RIPPLY1, ZNF711, OGFR, N4BP2L1, BIN3, ELOVL6, GABRB3, VGF, ZIC5, PRDX6, MMAB, C18orf21,
RERG, SLC17A2, EFCAB11, CDC14B, SLC27A4, GON7, ACSBG2, C2orf80, SYS1, NUSAP1, TMUB1, SPTBN2, RUNX1T1, LAMA5, NRAP, NAPG, ANKEF1, PRKDC, SLC39A1, AGTR1, ORMDL2, FEZ2, ABCC11, TIMM22, SOX6,
ST14, SETD9, CHST2, ANKMY2, PATJ, ZNF75D, ZNF516, JUND, SLC38A11, CCDC25, IGKV3-20, OAZ2, POLR2F, KIFBP, KCNK3, AGPS, CSF1, MORC3, IPO8, COX7A1, TIMM17A, ACBD7, NES, HSPA6, AGPAT5,
IMPG1, ADGRF3, COMMD3, OTULIN, OTUD5, CLPTM1, CIB4, CENPT, IGLV4-60, ENOSF1, SGSM2, RBMX2, PLCD1, PRSS8, OXA1L, RAB25, PRPF39, ZNF560, EML5, KAZN, FAM50B, MS4A1, POMK, PLAGL1, TMPO,
PCBP4, HEATR6, RNF20, NBPF14, RHOU, CYP27A1, PITPNA, ABHD4, PDLIM1, DNAL1, INTS11, MAP3K5, CGRRF1, MAP7D1, PREX2, COL9A3, GAN, COASY, TRAJ45, ZNF239, ZNF277, ZSCAN29, CDK16, CHKB-CPT1B, EP300,
ZNF546, ZNF461, DOCK10, ZNFX1, PRUNE1, LRRC3, NIBAN3, MARCHF7, PRPF31, ANAPC11, AP5M1, LIN9, POLE2, RWDD2B, NDFIP2, CCDC71, SLC4A3, ANO9, TESK2, ACOX2, FAM217B, SLC9B1, SNRPC, XPNPEP1, PNP,
DNAI7, SELENOM, TMEM131, GPR65, LMNTD2, FCHSD2, ASB16, CEP15, ARHGEF33, CAMLG, TMEM181, RORC, TMEM208, SGSM1, ZNF2, DIO2, TBL1X, NDUFB1, TFCP2L1, SLC25A33, AP5B1, SNTB2, RPL39L, EIF3M, SLC35D1,
NIPAL2, FABP3, POLR3K, LRRC37A3, IGLC3, TRAF3, TET1, CRACR2A, MOB3C, ETF1, FAM47E, MMP15, ASXL3, ITIH1, PSME4, TKTL1, APMAP, SPEF2, GAD2, EOMES, TRAC, ST8SIA6, KCNT2, NUP88, LMCD1,
PEX16, NCMAP, ALOXE3, PRR13, MYO1H, HSPB6, SUGT1, GLI2, RNPEPL1, XBP1, CDC42BPB, B4GALNT3, AP3B2, MYL10, LAMP5, VPS72, LETMD1, SLC35E2A, SEPTIN8, CARD19, TOB2, OR10T2, FBLN1, CEP68, SH3BP1,
DACH1, GPR62, ELOVL2, BICD1, RAB14, IFI27L1, SNAPC3, KIF1C, KCNA3, APOOL, REC8, MYO1A, AAGAB, TPGS2, MED14, ANO3, MCCC1, NKX2-3, NUDCD2, GPD1, ANKIB1, CHMP5, MMP3, ZNF225, SHOC1,
IWS1, CHMP7, CDC42SE2, COL19A1, RBM14, TIMM29, USP4, DBN1, MAT1A, SLC1A1, BLACE, AP1B1, AGBL2, NFKB2, SLC12A9, MRPL18, GULP1, SCN4B, GOLT1A, PTPRC, INCENP, SH2D7, NOP2, CIITA, MCEE,
BMP4, GLRA3, FSIP1, DGKH, LMO1, BMAL2, PABIR2, STARD7, ADRA1B, RAP1GDS1, CHRNA7, PEX26, MKLN1, RGL3, FANCA, STK4, CLDN7, NR4A1, RMI2, MREG, IGLV3-10, OR2L3, DCAF5, RBM41, SPTY2D1,
L3MBTL1, NGFR, DRD1, TMEM182, PYGM, TMEM129, GRAMD2A, C10orf53, BCL3, CMYA5, HOOK3, TAF5L, CRACD, ALB, VDAC2, SPX, RASEF, ALG8, PCDHB15, MYO1C, ORAI3, ODAD3, FGF8, SEC23IP, SAFB,
DNAAF8, RBP5, GBE1, PACRG, TNFRSF10C, PDZK1, FUT8, KLRC4-KLRK1, FAM13B, MRPL24, SLC22A10, LINGO1, POMT2, LPAR5, KIF9, SORBS1, DTWD2, RPL21, SYPL2, PTDSS1, TRIM41, PIGY, CTPS2, PXDNL, RAB3A,
TNFRSF10B, TRAJ49, RORB, RBM39, SPHK2, PPARGC1B, FAM3B, H2BC17, HBB, BDNF, TBC1D9B, NHERF1, BLOC1S6, HSH2D, TUBGCP2, ARHGAP10, BTK, TRBV6-8, LY86, DFFA, ETHE1, CNKSR2, ATP2C1, GALNT3, RYR1,
WTAP, PUM3, HSPB9, ATOH8, SLC19A4P, C11orf98, CNN1, SNX15, HMGB1, EBNA1BP2, VPS41, TUBB4B, ATP9B, CENPK, PIK3IP1, DNAJA1, FH, SLC25A26, ATP2B1, AMOTL2, ZNF669, TAS2R38, WDR83, AKR1C3, ZNF420,
LRRC37B, CHRNB2, OR13J1, TCTN3, CLCA2, NKX2-5, KCNS2, TNFAIP6, SERPINA12, MAPKAPK5, ACADVL, KCTD7, GAS6, HJURP, CDC42BPA, PLA2G12A, GAA, PPP1CC, ATP2A3, LAS1L, DYDC2, MAPK8IP2, DIABLO, GAL3ST1, DPH3,
PPP1R3C, KIAA1614, MTF1, CEMIP2, ZNF33A, CPAP, PTPN23, VIL1, IER5, SOD2, BRINP1, ANKRD54, NAIF1, CBFB, CA11, GNG7, HAT1, COQ2, NFKBIL1, ENKD1, TMEM74B, RAB27A, TANGO6, C1orf94, TRIM71,
ZMYND12, NMU, SLC22A4, TMEM87A, PDZD4, GOLGA3, IST1, CD151, CD48, ADISSP, GAST, GGT6, USP33, IL17B, CENPF, TAS2R31, TSPAN11, PIDD1, TMEM92, CCDC170, RPS13, TIMP2, S100A1, BBC3, PHF21B,
GABRP, GIMAP8, CEBPA, PYROXD2, WDR45, HELZ2, GRIN2A, TCP11, NTNG1, MATN3, SHBG, KNOP1, WAC, HSD17B4, WDR70, SLC7A6, RRBP1, SIRPA, CAMK1, PMP22, KRT34, BHLHA15, EEF1G, CFAP58, PELI2,
MPG, OCEL1, ABHD17B, YWHAG, COPB1, LIMK1, HGF, ATP7B, FAM237B, CDC25A, TRAPPC6B, B3GALT6, IGHM, C17orf100, AKR7L, NAA25, ATP8B3, CFAP96, GSG1, DDX11, FCRL4, PRDM4, TTC16, ERCC1, MRPL40,
SFMBT1, TAFA2, TRAJ33, LRRC10B, CDKL4, RELCH, ZC3H10, SP100, THOC6, KIAA0319L, CASD1, PRAME, LCP1, KCNH8, TTYH3, PPP1R12B, NUP58, TIMP3, EXOSC9, SLC22A11, VMO1, HMGB2, SLC19A3, RECQL, ATXN7L3B,
PIP5KL1, LTV1, SPTBN1, SYNGAP1, USP28, ISOC2, CDK5RAP3, MAGEB3, ASTN1, RNF6, ADCK2, CCDC71L, IGSF10, ZNF160, NETO2, HSD17B7, CES4A, SH3D19, SKIC3, SYT6, MESP1, SPNS2, UBA6, GLRX2, TIGIT,
ANXA6, IGLV3-16, PAWR, VCPKMT, ARL6IP4, SERPINA7, LRRC36, DAAM1, GAS1, MICALL2, PBDC1, PRR5L, ANXA5, IFT52, PDLIM5, GDPD1, SH3BP5L, NLRC5, BCS1L, TTC12, SCARB2, HSPA1L, IGFBP4, TRAV6, HOXA6,
PDE12, TMEM176B, PPP6C, RAB31, MGAT4A, C12orf76, ADH4, EFHD2, ADAMTS18, TSPAN6, KCNJ2, PDE10A, DPP3, ROCK1, PRR19, ODF2, MBP, DCUN1D4, CR2, PDE7B, PRNP, SNX32, NDUFA13, TTLL9, CCDC88B,
LPXN, FAM76B, TMEFF2, MAK, SRA1, QARS1, TBX5, CLEC19A, SCAMP5, TXNDC9, ULBP2, CLEC2D, APELA, PTGDR2, PRSS12, ATP6V0A2, GPHA2, ZNF493, HHLA1, RPS4Y1, C5, NOG, LYSET, GH1, SOS1,
AFP, DIDO1, CLIC4, DCPH1, LDLRAD3, FBXO45, NKX6-1, LAMB2, RASSF8, ZNF492, CDH2, ZSCAN25, ERFE, ZP1, VPS11, PODXL, ARID1B, GNLY, TMEM156, EPHA5, EIF4G2, LYL1, ALAD, TBXA2R, GLT8D1,
ARL11, TGM2, CNOT10, HCFC2, PPP1R21, PSMD5, ZNF704, CNGB1, TMEM175, ZC2HC1A, SPIN2B, PACSIN2, LYRM4, LTBP2, ZSCAN2, PDE4B, LRRIQ3, TAP1, PIGZ, IARS2, EDF1, LCMT2, BROX, LANCL2, CPD,
ZFAT, ZBED8L, XKR4, CLDN9, FBXL14, NOL3, PEDS1, EPB41L1, ZSCAN26, LYPD3, SHLD2, SH3GL3, MMAA, HOXA11, GTPBP6, RPRD2, MAPRE2, B3GALT1, CDK15, PRPF40A, DAP, TAF4B, HNRNPA2B1, AQR, CCAR2,
TAF1A, PIANP, NMT2, JHY, B3GALT5, ARMH4, FAAP24, STOX2, FBN1, TRIM45, CLN8, CBX6, AGAP2, CARD14, NDUFA9, RNF103, LMOD1, DUOX1, SGPL1, KLRF2, PLP1, MAFA, SLC12A1, DDIT4, PPAT,
TRAPPC2B, CRYBB2, TAC3, SURF1, MSANTD4, PRR14L, GOLGA8B, CCRL2, WDR35, ADA, SLC38A2, DUSP26, SMCO1, PLIN2, ZNF236, IGLV3-22, MAVS, MBD6, ZNF667, ZC2HC1C, TRIM3, RBFA, ERLEC1, LATS2, PLEKHG3,
PTCH1, APCDD1L, TRAM1L1, CYTH1, SAP130, POLG, ZFTRAF1, ABCC10, CHD1L, CIAO1, CCDC174, TMEM26, CREB5, GIPR, NAA80, MCOLN2, TMEM212, OIP5, COPS9, SHANK3, FKTN, ARVCF, SFT2D2, TMC8, LIMD1,
CHFR, KIAA1671, HIGD2A, CTNNB1, TGFBR3L, MAST1, KCNA6, STXBP5L, CDC42EP5, KCNB1, CCDC160, ZBTB17, PRDM11, PDIA2, COA3, DNM1L, NXF1, SLC17A3, SNAPIN, KRTAP10-5, KMT5B, RWDD2A, TENM2, RPA1, PARPBP,
IGLV11-55, LRRC2, MORN4, RUNDC1, VGLL1, THBS2, C3, TCEAL5, PAQR5, COL2A1, WIZ, LYSMD4, KBTBD6, INF2, BDH2, POU2AF3, CDCA7, AKAP3, EPHA7, OCRL, AK1, NCR3LG1, TMEM38A, CBLN3, NDUFC1,
CTSL, ZNF185, WDR19, DYNC1I2, MACF1, ITM2B, SH3PXD2B, ZBTB45, ZNF865, ARL13B, ZNF548, METTL4, PSTPIP2, UHRF1, PSMB1, TNFRSF14, CYB5D2, XTBD1, RCHY1, TTC23L, ZNF593, USO1, IQSEC3, AJAP1, NAA60,
HTR3C, CSF3R, PFDN1, ZC3H3, CCDC136, ENSA, OXSR1, RSF1, PSMD8, IL3RA, AKAP10, SIRT1, GGPS1, DPEP1, SPSB4, TRAV22, TAOK2, TDRD6, NRIP3, DAP3, FZD4, HAPLN4, COQ4, CEP63, ARAP2,
CARD18, EAPP, CALM1, GPR155, DSCR4, ANO4, C14orf180, GREM2, UBA52, OR7A5, MYLK3, SZT2, HERC5, MTMR7, OSTF1, ARID2, MSRA, IFI6, ZNF396, H2BC15, VASN, RAB2B, HDGFL2, PEF1, SLC30A7,
ZNF117, SHD, FAR2, MRPS17, SNX20, MBNL1, ALCAM, GPR3, SYN1, SUMF1, OSBPL3, ANKRD20A4P, DERL2, ALKBH6, OGFOD2, PIK3AP1, QRSL1, ZBTB16, SNX3, PAK3, NCKAP1L, LZTR1, LMO7, CDIPT, STOX1,
RMDN3, GLB1L, MARCHF2, GPR20, DYNC2I2, GNPAT, POPDC1, LINC03043, RP2, MYL4, SLC39A6, SPEG, FANCI, PDE4DIP, GPR156, PRXL2B, ZNF528, BRAP, KPNA2, MDFIC, TMT1A, SLC24A3, CDK13, MIIP, ID2,
BCHE, QPRT, DOCK9, MRPL4, SELENBP1, PCDHGA7, ARHGEF3, LPL, PHB2, RGMA, CIBAR1, MTTP, CCDC43, MGAT4D, C11orf91, SLITRK5, KIAA1549, ZNF195, SMARCD1, EDA2R, MRPL42, EXOC4, ACIN1, SRPK2, FGF2,
ZNF250, SMARCC1, NR1H3, CEP41, ITGAD, ATP13A4, S100A16, TMTC2, MT-ND6, TRMT10A, NCAM2, RBM8A, VPS53, DACH2, GNA14, MED28, PLPPR2, HHLA2, SCRT1, KTI12, ESD, CDKN1C, AKIRIN1, CEP85, MTIF3,
BLID, SFTPB, BIRC7, NACA2, LEMD3, ANAPC15, PACRGL, ESM1, UNC5A, AMMECR1, CALCB, OCIAD2, HSCB, CDK11B, NXT1, WT1, BLVRA, NOL11, STAU1, GSX1, PHF19, SNRNP35, ACTRT3, USP12, COQ7,
SPECC1, PEMT, HDHD3, ODAM, HDHD2, CASTOR2, PERP, TCTA, CDS1, ONECUT1, ELK3, RNF19A, ANKS4B, MMP25, UNC5D, COX5B, VAT1L, NARF, GRAP, SLC49A3, SURF2, MME, ATXN7L2, NDUFS5, ATM,
TM9SF1, HNRNPF, NOC2L, CEACAM7, PRAC2, RPS3, ABHD5, GDF11, CENPS, TMEM18, MPP4, CCT8, SLC25A51, KIRREL2, HIGD2B, TRAJ29, PARS2, DNASE2, MEGF6, UQCRHL, ERC2, WDR74, ZNF814, STAG3, GBP1,
CROT, MRPL35, TRAJ6, ANKRD13C, PSME3IP1, CYB5A, MSANTD3, ACVR1C, GPATCH3, PIK3CG, ZSCAN20, MMP17, GALNT7, SLC9C1, HDAC6, MAP1A, PGM2L1, COA1, NDUFAF8, MAP1LC3B, TRIM67, GRSF1, GNPNAT1, GTPBP4, TUBB8,
HSD17B1, STAT3, ARHGEF40, UBXN1, ATP5MJ, ZNF670, TRIM5, SPDEF, SNRNP200, ZFYVE21, PVALB, MAPK13, ATOSA, MGAT5, PPP3CB, H2BC5, KMT2A, OGDH, ZNF783, KBTBD3, SENP1, LRRC23, MARF1, C12orf43, MAP4K4,
CAPS2, ZNF174, TTC8, HEY1, POLR3E, SMC1A, KCNJ10, TRIB3, CCDC183, EMC10, ERP44, WNT6, KCNS3, ACSM4, NSD1, SYNPO, KHDC4, SPIN4, TDRD1, HOXB5, DAPL1, VASP, FBXL18, GSE1, ABHD18,
CFAP20, NXNL2, PPP1R1A, ACSL4, SOFU1, POLR3F, NEU4, GATA4, TECR, SMIM10L1, PHYHIPL, DDIT3, LRP5L, EVI2B, FBXO8, WNK2, DCXR, KLHDC8A, MTFR1, SPON1, WSCD2, PIH1D1, ZNF25, CEP76, ZNF354B,
OGFRL1, METTL22, PLEKHA6, SPRY1, SF3B2, TBR1, EDAR, ERO1B, MAGI2, JUN, ZSWIM3, TMEM170A, FAM78B, FCSK, NAT14, TJP2, WDR77, PTPRZ1, RMP64, GDPD3, KPNA7, LIPM, SLC25A43, RBM22, CFAP54,
IMMP2L, DCTN4, GCC2, NUAK1, TPX2, RXFP2, STX3, PMM1, ACP5, ALAS1, HAND1, MIS12, UBE2L5, HEXIM2, IQGAP3, CALU, MED29, WAS, PMS2, FDXACB1, UGT1A7, RIPOR3, CDKN2A, PLEKHO1, FYRD1,
NRG3, CBARP, TP53INP1, NCS1, GSTM1, SMIM29, TRPC3, AHNAK, EGR3, CBX5, THBS1, SYT17, PMPCA, RPN1, HEG1, RGS20, SEPTIN9, MEST, CFAP97, RNF151, AEN, FAM161B, MRPS18A, UFD1, FOXH1,
POLE, GCLM, POLE3, PPHLN1, RFX5, AVPR1A, PEPD, CFAP43, SUB1, CCDC163, SHOX2, HS2ST1, ATP8A2, MCM9, DIP2A, HPX, CKAP4, ERN2, PRPF40B, NKAIN1, ZNF543, CDH10, MYO15A, ZCCHC10, DECR2,
UBXN7, SAA1, UGT1A5, DNAJC7, TMEM239, IGKV1OR2-108, METTL16, RTL5, CTU1, PSMD9, TFDP1, BLOC1S4, PYGO1, NEBL, AP3D1, H1-2, GYS1, STC1, SPOCD1, DOCK4, DDR1, INTS12, FABP4, IL6ST, ADAMTS12,
GNA11, B9D1, MNS1, EPN2, CYRIA, ETS2, CD80, ATRX, ACBD6, PYCARD, P3H3, SGMS2, CEP120, TRIM24, KDF1, CFAP91, TEFM, SKP1, TMEM233, UAP1L1, FEN1, RERGL, TASP1, CCNK, ZNF165,
GPI, BNIP1, SPMIP4, KHK, MTRNR2L8, MCF2L, TMEM167A, NUDT21, SLTM, STARD3NL, CPA4, EIF6, BNC2, UBR1, ZNF524, ZDHHC3, MTRES1, LDLRAP1, CTBP2, TMEM255B, FBLN2, ANKRD31, ANK1, WASHC2C, RBKS,
SYT5, IGFBP6, RPS6KA2, PICALM, TGOLN2, GALNT14, CD69, FOXM1, ZNF230, APOC3, CFAP410, PPWD1, EMC1, TRIM61, TPI1, ARNT2, SLC6A11, P2RY1, FMO4, RBX1, ECM2, ZNF705A, KREMEN2, SYNJ2, UBC,
ZNF324B, ACAP3, SSTR5, CORO1B, IFI30, PPP1R1B, MAEA, HSD17B14, SSBP1, ZSCAN22, SLC35E3, GPBP1L1, ZNF668, PLCD4, IGHV3-21, ADAM12, PTGR3, RFPL2, DUSP28, MYL6, RAB36, ZNF571, RAD51B, GPNMB, RALY,
LARS2, BAZ1A, RPS6KB1, DDX39A, TNFRSF13B, PCDHB13, LZTS3, POLR2J3, NKAPD1, B4GALT7, PLAAT1, SUN1, ZNF354A, SDC3, RAMP2, RARA, TXLNB, TOPBP1, SNX16, IQSEC2, PPARG, IGKJ5, IER5L, ZNF45, HSP90AB1,
IQCC, PDCD1, SETMAR, RPS27L, ITGAL, HSD17B2, SPTSSA, FBXW8, ZNF304, NUCLEOLIN, SARAF, TRA2A, DRC1, TMEM116, ANKMY1, CALR, ZBTB49, USP40, FRS3, BAK1, EXOSC1, CDK18, NEK11, NEIL3, VPS28,
NDC80, OSBPL2, PRX, CIT, CRADD, KCNJ6, DNAH6, TSSC4, POLR3A, PRDM2, PTPRA, CCSER2, TRAJ7, MMP23B, CHRAC1, SOHLH1, NMI, PALM2AKAP2, ZNF525, RGS10, SEZ6L2, KLHL13, HAL, TIPARP, FHOD1,
LLPH, KIF19, C2CD2, ZSWIM4, PDGFC, BICD2, WSCD1, MRPL46, LSM7, ARHGEF1, PXMP4, SS18L2, OASL, SP110, RUNDC3A, CCL17, ATXN3, TM4SF18, CARS1, ELP3, ZFHX3, RNF113B, TOX4, CLEC2B, BFSP2,
PAXIP1, TYK2, TTL, RSAD2, PTK2, IFNG, PRMT9, SHARPIN, NIF3L1, SLC14A1, ABLIM2, CHRNA1, AATF, NID1, SMARCA5, PTDSS2, PBX1, MUS81, MAGI1, CDRT4, MIMS2, EXO1, LASP1, C1RL, GORASP1,
CCN2, STMND1, PEX5L, TRAPPC14, RPL13A, TRIM38, FAT1, HOXA13, THRSP, LAMA2, USP13, RIOK2, WDR25, UGP2, MAP3K11, UHMK1, PLEKHM3, CNOT8, BDKRB2, GZMM, PNPLA3, CYFIP2, KANSL1, ELP6, SIRT2,
NHLRC3, CCDC78, CCDC122, IKZF2, POLR1F, SPARC, ACSS2, CD68, PHACTR3, NCAPD3, TMEM250, TRAPPC11, RAD54B, ZNF821, TRIM11, MAPK1, MRM2, GANC, RGS13, DHX35, CDH15, FTCD, FBXL6, DELE1, LAX1,
ZNF639, STRN, C2, SLC17A7, ZCCHC9, RASIP1, S100A10, PDHX, MANEAL, IGLV1-36, FXN, PAK2, TBC1D4, CLDN2, H1-1, NMT1, PCYOX1, DDX42, GOLGA5, PPP3CA, WBP11, CXCR6, MAGIX, MCRIP2, ACVR1,
EIF3A, BRPF1, BRI3, LCP2, SFPQ, OR2F2, GSDMA, RAB3IP, CENPBD1P, MX2, EIF2S1, EIF5, GFPT1, ZBP1, PSTK, ACCS, KIF14, TG, SLC4A8, GIMAP6, DEGS1, RPL3, IL11RA, PTRH1, FBL,
S100PBP, SLC6A14, TMEM267, DCDC2, ABHD12, PPP1R16A, CISD3, RBMXL1, PLPP2, CARNMT1, CDK12, GOLM2, EIF2S2, GLIPR1L2, ESPNL, TRIB1, TAF9, ZNF621, ATXN7, MIDEAS, PEAR1, POU6F1, RNF10, LSR, RPP14,
TTC3, ZNF579, COIL, SLC10A1, SETDB2, GPR75, LEPROTL1, NEURL1, AMACR, RHBDL1, TGIF2-RAB5IF, ISLR, PDE8B, SLC6A5, DNAH7, MMP2, ABCA6, UROS, MFGE8, ZBTB47, FER1L5, RAB13, OPTN, ALDH4A1, WFS1,
ACOD1, AIFM2, NMUR1, DNAH9, SLU7, CARMIL2, TPD52L2, YIPF7, TPM4, APRT, GNB3, TALDO1, NQO1, RIMBP2, EVA1A, EXOC3L1, TRAV14DV4, ZNF670-ZNF695, RNF152, SIMC1, PRDX2, ZMAT5, KLHL17, ADGRE3, SLC47A1,
GRB14, FZD6, PKP3, CLYBL, SNF8, SMIM10L2B, CCDC9, BET1, PTPRE, NFASC, ACSM3, DUSP1, CYP4F8, ZFX, NR5A2, DNTTIP1, FST, TRIP6, TRAJ32, ANXA9, WDR12, SOCS5, ANKRD13D, RGL2, PACS1,
SNX29, PRSS51, WNT2B, BAG5, DERPC, HAP1, MAP4, PADI1, PHF20, LINGO3, CDK1, LEMD2, EGLN2, TBCB, CWC25, PI4K2B, LHX6, RSPO3, PLA2G4F, EPS8, BEX1, DPY19L1, IL17RA, SPG7, SYP,
FIGNL1, CPNE8, SRGAP2B, ENGASE, MLLT1, CA2, PTTG1, RILPL2, FES, ZNF391, RAD52, ZNF207, ZFAND6, LETM2, EID2, FHIP1B, ABCA1, TMEM11, CAPN10, ELOA, PCDHA13, SLC30A2, BSX, CNTN1, NLRP12,
TYROBP, MYOG, ZNF613, ANG, PLEKHM2, FAM86C1P, DNASE1L1, PRR16, GJA5, FAM182B, PSME3, TAGAP, IL16, STEAP4, SOST, RNF180, HIPK1, ZNF500, FBXO46, THAP8, C4orf33, GSTO1, ZNF69, NEDD1, PCDHB9,
STAG2, B4GALT1, RPS4X, MEDAG, BATF2, DYNLT5, TPR, KATNIP, CXCL12, HOXC4, FOXN2, BLOC1S1, PDE3A, ZNF490, EGFL8, CXCL5, SLC26A6, CTSG, ORC4, ZNF836, PRKAG1, CBR3, ZNF511-PRAP1, TMX3, SLCO1A2,
ERV3-1, PAQR6, ZP3, HSD11B2, TBK1, MARVELD1, CSN1S1, TCHP, RPS27A, TBX6, EEIG1, RPRD1B, HECTD2, MSMP, ERLIN2, DESI1, CYB561A3, CCNA1, DMTN, CMTM3, FKBP1B, CNNM4, NSUN7, DEDD, USP5,
EXTL3, CCNT2, AQP11, MPST, CCDC154, DIPK2A, ZNF432, DDIAS, PIK3R1, PDZD11, MIB1, SPIN1, NADSYN1, NICOL1, ACY1, IHH, LOC102724594, RUNX2, CDNF, PPT1, SLC24A1, FBXL19, EPB41, CNTN2, ARPP19,
IP6K1, NDP, SEMA3C, DAPK3, RAB40B, VCPIP1, HLA-DMA, HACD2, ZNF829, SMAD3, ZNF682, MEIOSIN, PLCXD1, CDKN2D, PTGS2, SASH3, TRIM25, MBLAC1, NOVA2, MAG, KIF11, MRE11, EML1, IDH1, TRIM52,
CCDC3, KRABD3, SLC50A1, CCDC116, TCF20, DPP10, PFDN4, RGS9BP, NSD2, CTDSPL, C9orf50, DENND4B, MSLN, DNAJB14, GTF3C4, GIPC2, USE1, PIGF, MAML1, GALT, SSBP3, APPL2, CCDC8, MAP7, CCR7,
SCGB3A2, ARL4D, QNG1, PPID, SAMM50, MICAL3, NDRG4, NDST4, SLC25A24, SIRT7, SCX, RNF146, IGLV3-12, VRK3, RABGGTB, SIRT6, RRS1, MPV17L2, EIPR1, POFUT3, HINT2, ZNF296, MRPL38, KMT2E, SHROOM1,
CEP70, MND1, CCDC141, KRT10, FANCG, GEMIN4, ZNF555, CGB7, NUTM1, ZNF224, SLITRK4, UBFD1, CFAP68, TONSL, TLE2, PNPLA8, BICDL1, QKI, PBK, CHMP6, DNER, PHF6, CDK3, TPRN, CTSE,
RPS6KA3, SGO1, ANO5, TNNC2, MROH7, UVRAG, NKX2-2, USP37, CACNA2D4, IFRD2, ARB2A, GPSM1, HIPK2, TMEM230, PIF1, ARHGAP22, GGT1, MAFB, ARL2-SNX15, WNT3, CNN3, LAMTOR5, IL26, SRSF6, HAPLN1,
FAM234A, EFHC1, POLH, MRPL13, PIM3, ANKRD34A, RNF144A, MCEMP1, SLC10A7, RPAP2, HOXB4, ACBD5, DMRT1, MLIP, METTL2B, C11orf65, S100A14, DEAF1, PAPOLG, STIP1, RBIS, TSHB, TMEM45B, MIA2, CMTM5,
COX4I2, TNFRSF11A, FOXRED2, FDXR, APBB1IP, AFDN, RDH14, SNX10, B4GALT2, BGLAP, PARP15, GYS2, UCP3, SACK1G, SAXO5, HAPLN3, PDGFRB, SEMA6D, HERPUD2, TCP11L1, ATRIP, THAP12, TMCO1, CCDC102A, PGAP4,
PCDHB10, PTPN9, OR3A2, LRP10, MYH11, ASB6, KCTD14, SERTAD4, ZNF565, AGFG2, FAM194C, TMX1, LRRC43, ALG1, SERTAD3, CRYBG1, ZNF19, PICK1, SMPD4, SLC67A1, AFG3L2, CRPPA, ENTPD4, FAM124A, HTR5A,
NFX1, RFC2, ELF3, ACSL3, IGLV3-21, RBM4B, MAGT1, MICALL1, CDCP2, HCFC1R1, LRMDA, RAF1, APOBEC3H, RPP40, HROB, ZMAT4, KMT2C, RHPN2, SPATA6, CBFA2T2, HTR1B, TFG, TMEM176A, ABCG2, CETP,
EIF5A2, RP9, WDR75, PRKAR1B, CD2AP, UBL5, RBM47, PPP1R3E, THNSL1, LAD1, CXorf65, SULT1B1, MAN2A1, RAPGEF4, NGRN, SNAI1, LOX, ABHD14B, BRINP2, SLC35B2, ANO10, DLGAP5, DDOST, LNX1, FAM50A,
LSM14A, TRAPPC2L, CHEK2, CFDP1, NSUN2, BEST2, ZNF594, RSKR, CPED1, NTF4, MKNK1, COL3A1, SLC66A1, ZBTB26, WDR37, CBL, TUBB3, IGLC2, HPF1, HSPA4L, KLHL38, TIFA, ORC6, ZBTB33, ZNF20,
TET2, PPP1R9A, TTLL4, SUV39H1, ANKK1, ZNF772, P3H2, TP53BP1, CHCT1, FRMD1, NHERF2, EFNB3, RIN3, DDO, PLCD3, ZBTB12, H2AC20, H2BC18, PRRT3, IAH1, ACP6, ATN1, CEP95, AGL, TMEM14A,
SYT4, MEIOC, TEKT5, DLG4, GMPR, TOR1B, PTCHD1, CEMIP, MAPK4, FERMT1, NEDD4L, LYSMD1, EIF4E3, DAND5, ZNF627, STBD1, ASB15, AKR7A3, MYO1G, COG2, DRD2, LHB, TLCD1, KICS2, SEPHS2,
LMBRD2, HLA-DPB1, YAP1, PRAM1, ST3GAL3, PPIC, CDKN1B, ILDR2, ZNF850, FEZF1, METTL17, LPCAT3, TTLL13, NUP210L, PLEKHB2, DNAJA3, KDELR1, TEAD2, FPR2, OPN1MW2, RASSF2, RAD9B, BORCS7, GIMAP5, CSTF3,
MON1B, MUL1, DHRS9, RIPK3, IL10, TMEM60, EFCAB5, SLC35F2, PLXNA4, ZDHHC9, EFCAB8, CENPW, ZNF22, PEX19, NDST3, ECI2, PRAC1, GNB2, BEGAIN, TUBA4B, MRPL58, IPO9, ZNF8, NCAPD2, PPP2CA,
SEC14L2, ZNF781, SYNGR2, TMEM143, CFAP73, MGMT, ADCY7, TBL2, ABCA4, PADI4, VPS37C, PTH, TLE3, GBF1, FAIM2, KLC3, CHI3L2, SUZ12, E2F4, TM2D3, REXO5, CXCR5, PHF7, TRIM62, RPL27A,
USP21, NPM1, ACSBG1, PROP1, IKZF4, UBE2A, PPOX, SLC35A2, NAA15, LRRN4, PXDC1, DDX39B, CPXM1, KIF5C, PBLD, GSTO2, TPST1, GREB1, RAB28, LAMTOR4, SYT14, ZNF292, PEX39, HSD17B3, TRBV30,
TENT5B, INTS15, SP140L, CHST12, GATAD1, RASAL1, PCDHB6, PRELID2, CCNB1IP1, ETDC, LRRTM4, DBI, MSRB2, LSP1, PRELID1, ALKBH8, ENO4, MRM3, ZNF329, TRUB1, C11orf52, HS6ST1, SART1, NOP9, OSBPL1A,
ZNF771, ANKRD36, STK38, ADRA1A, FIBP, CCR3, ZBTB20, SPIN3, EGR2, CHIC1, GNB1L, MAP10, KDM6A, NEXN, PJA2, SRM, RAB8A, MYL11, LRRC4C, CDKL2, TMOD1, TFF2, KANSL3, MAML2, SBF1,
RPL10A, SCFD1, SSR3, OMD, EPHX2, FAM167A, ALG5, ADNP2, AMD1, RASL10B, USP46, ADAM15, RYR2, LRRC73, VPS39, TSPAN10, ZMAT3, PCYT1A, TINAGL1, EGF, HGS, CPOX, MISO1, SBDS, DPAGT1,
UBA3, NEK3, SPINK4, REEP5, PPIL2, SP9, CUTC, RIPOR1, CUL3, JDP2, ARHGAP26, SLC4A10, COA7, LAIR1, ETFB, TLR7, RIPK2, MCM2, PARD6G, NT5C1B, THSD7A, TLL1, CP, DMXL2, SLC12A5
